neurofilament cytoskeleton
Mus musculus, Gene Ontology annotations

Intermediate filament cytoskeletal structure that is made up of neurofilaments. Neurofilaments are specialized intermediate filaments found in neurons.

Identifier: GO:0060053
Parent terms: is a intermediate filament cytoskeleton
Aspect: cellular component
Evidence codes: IBA biological aspect of ancestor; IDA direct assay; ISO sequence orthology

Genes annotated directly (4):
- Dst (dystonin): located in, IDA (part of sensory neuron; part of dorsal root ganglion) PMID:10428034
- Nav2 (neuron navigator 2): located in, ISO
- Ndel1 (nudE neurodevelopment protein 1 like 1): located in, IDA (part of cerebral cortex) PMID:15208636; IDA (part of spinal cord) PMID:15208636
- Synm (synemin, intermediate filament protein): is active in, IBA | located in, IDA (part of spinal cord) PMID:16817202
